Bullous erythroderma ichthyosiformis congenita of Brocq
Homo sapiens, Enrichr library Rare Diseases AutoRIF Gene Lists

Set type: genes associated with a disease
Resource: https://amp.pharm.mssm.edu/geneshot/

Genes (70):
- SRC (SRC proto-oncogene, non-receptor tyrosine kinase)
- GJB3 (gap junction protein beta 3)
- GAA (alpha glucosidase)
- KRT6A (keratin 6A)
- KRT16 (keratin 16)
- SPRR3 (small proline rich protein 3)
- RAP1A (RAP1A, member of RAS oncogene family)
- NPS (neuropeptide S)
- PIGG (phosphatidylinositol glycan anchor biosynthesis class G (EMM blood group))
- NOTCH1 (notch receptor 1)
- STAT1 (signal transducer and activator of transcription 1)
- KRT5 (keratin 5)
- SMPD1 (sphingomyelin phosphodiesterase 1)
- IL17A (interleukin 17A)
- ICAM1 (intercellular adhesion molecule 1)
- KRT6C (keratin 6C)
- KRT18 (keratin 18)
- SRI (sorcin)
- KRT9 (keratin 9)
- IL17C (interleukin 17C)
- RHO (rhodopsin)
- SFN (stratifin)
- RASA1 (RAS p21 protein activator 1)
- CCL5 (C-C motif chemokine ligand 5)
- HK1 (hexokinase 1)
- COIL (coilin)
- MAL (mal, T cell differentiation protein (MAL blood group))
- TTC7A (tetratricopeptide repeat domain 7A)
- MICA (MHC class I polypeptide-related sequence A)
- KRT8 (keratin 8)
- MPG (N-methylpurine DNA glycosylase)
- PCNA (proliferating cell nuclear antigen)
- EGFR (epidermal growth factor receptor)
- NUCLEOLIN (nucleolin multifunctional protein)
- KRT14 (keratin 14)
- KLK8 (kallikrein related peptidase 8)
- TFAP2A (transcription factor AP-2 alpha)
- KRT15 (keratin 15)
- CD44 (CD44 molecule (IN blood group))
- SCAI (suppressor of cancer cell invasion)
- BAD (BCL2 associated agonist of cell death)
- KRT1 (keratin 1)
- KRIT1 (KRIT1 ankyrin repeat containing)
- LORICRIN (loricrin cornified envelope precursor protein)
- ERCC2 (ERCC excision repair 2, TFIIH core complex helicase subunit)
- HLA-B (major histocompatibility complex, class I, B)
- ITCH (itchy E3 ubiquitin protein ligase)
- LAT (linker for activation of T cells)
- CD4 (CD4 molecule)
- SRM (spermidine synthase)
- KRT2 (keratin 2)
- POLK (DNA polymerase kappa)
- ARID1B (AT-rich interaction domain 1B)
- MICB (MHC class I polypeptide-related sequence B)
- KRT17 (keratin 17)
- MYC (MYC proto-oncogene, bHLH transcription factor)
- FOS (Fos proto-oncogene, AP-1 transcription factor subunit)
- KRT6B (keratin 6B)
- KRT10 (keratin 10)
- CTSC (cathepsin C)
- TGM1 (transglutaminase 1)
- TFAP2C (transcription factor AP-2 gamma)
- GATA3 (GATA binding protein 3)
- GJB2 (gap junction protein beta 2)
- SLC27A4 (solute carrier family 27 member 4)
- ANG (angiogenin)
- TNF (tumor necrosis factor)
- MKI67 (marker of proliferation Ki-67)
- GJB4 (gap junction protein beta 4)
- PALM (paralemmin)
